GO term: establishment of epithelial cell planar polarity
Species: Drosophila melanogaster
Database: Gene Ontology annotations
Description: The specification and formation of the polarity of an epithelial cell along the plane of the epithelial tissue.
Identifier: GO:0090163
Parent terms: is a establishment of epithelial cell polarity
Aspect: biological process
Evidence codes: IGI genetic interaction; IMP mutant phenotype

Genes annotated directly (5):
- aPKC (atypical protein kinase C): involved in, IGI with sgg PMID:21483653; IMP PMID:21483653
- Dlish (Dachs ligand with SH3s): involved in, IMP PMID:27746048
- dsh (dishevelled): involved in, IMP PMID:20736316
- l(2)gl (lethal (2) giant larvae): involved in, IMP PMID:20736316; IMP PMID:25484294
- sgg (shaggy): involved in, IGI with aPKC PMID:21483653; IMP PMID:21483653
